# Kartagener syndrome

Organism: Homo sapiens
Source: Rat Genome Database disease ontology annotations
Evidence codes: EXP inferred from experiment; IAGP association of genotype and phenotype; ISS sequence or structural similarity

A primary ciliary dyskinesia that is characterized by sinusitis, bronchiectasis and situs inversus with dextrocardia resulting from dysfunction of the cilia during embryologic development.

Genes annotated directly (14):
- RSPH4A (radial spoke head component 4A): IAGP from ClinVar PMID:24824133
- DRC1 (dynein regulatory complex subunit 1): EXP from CTD PMID:23354437; IAGP from ClinVar PMID:25741868; ISS from MouseDO
- DNAAF2 (dynein axonemal assembly factor 2): IAGP from ClinVar PMID:24498942
- RSPH1 (radial spoke head component 1): IAGP from ClinVar PMID:23993197
- DNAH11 (dynein axonemal heavy chain 11): ISS from MouseDO | susceptibility, IAGP PMID:12142464
- KCNN4 (potassium calcium-activated channel subfamily N member 4): IAGP from ClinVar PMID:25741868
- CCDC40 (coiled-coil domain 40 molecular ruler complex subunit): EXP from CTD PMID:21131974; IAGP from ClinVar PMID:16199547
- DNAAF3 (dynein axonemal assembly factor 3): EXP from CTD PMID:22387996; ISS from MouseDO
- DNAAF19 (dynein axonemal assembly factor 19): EXP from CTD PMID:22581229
- MBL2 (mannose binding lectin 2): severity, IAGP PMID:24753481
- DNAAF4 (dynein axonemal assembly factor 4): EXP from CTD PMID:23872636
- DNAH5 (dynein axonemal heavy chain 5): IAGP from ClinVar PMID:11788826; ISS from MouseDO | susceptibility, IAGP PMID:11788826
- SPAG1 (sperm associated antigen 1): IAGP from ClinVar PMID:24055112
- DNAI1 (dynein axonemal intermediate chain 1): EXP from CTD PMID:19675306; IAGP from ClinVar; IAGP from ClinVar PMID:11713099; 8 more | susceptibility, IAGP PMID:11231901

Genes annotated directly: ISS from MouseDO (9):
AP1B1, CCDC39, CIROZ, DAW1, DNAI2, FOXJ1, ODAD2, ODAD3, SLIT2

Identifier: DOID:0050144
Synonyms: dextrocardia, bronchiectasis, and sinusitis; immotile cilia syndrome, Kartagener type; Kartagener's syndrome; Kartagener's Triad; Kartageners syndrome; Kartageners triad
Parent terms: is a Respiratory System Abnormalities; is a primary ciliary dyskinesia; is a bronchiectasis; is a dextrocardia
